microRNA set: cyclin E1-CDK2 complex
Species: Homo sapiens
Database: miEAA, miRPathDB GO Cellular component mature

microRNAs (2):
hsa-miR-103a-3p hsa-miR-524-5p
